Organism: Caenorhabditis elegans
Source: WormEnrichr library GO Cellular Component AutoRIF Predicted zscore
Set type: genes predicted for the term from their co-expression with genes already linked to it

Genes (200):
M02E1.1, dep-1, lin-59, scd-1, H10E21.5, frm-3, unc-53, ptp-3, zag-1, syg-2, gfrl-1, unc-43, fmil-1, zfh-2, jip-1, dip-2, syg-1, blmp-1, jnk-1, rsf-1, ldb-1, Y54G2A.26, unc-79, egl-44, unc-2,
B0198.3, tpa-1, ptp-1, rig-3, exc-5, plx-2, olrn-1, unc-18, bam-2, egl-30, unc-70, unc-44, gbb-1, rhgf-1, wdfy-3, unc-73, jph-1, che-3, F14B8.5, vhp-1, rgs-6, fln-2, unc-13, kin-29, gpa-7,
Y43F8C.3, myrf-2, cdh-9, unc-51, let-526, K10C3.4, kin-2, mpz-1, nkb-1, dys-1, unc-16, F26F12.3, atgp-1, unc-103, ctbp-1, tag-278, pkc-1, fdgt-1, jmjd-3.1, R03H10.2, nhx-4, lev-10, mlk-1, Y97E10C.1, W03G11.4,
wdr-62, unc-9, unc-33, C11E4.6, klc-2, ttyh-1, aex-3, egl-8, dlg-1, camt-1, klp-4, mapk-15, toe-4, set-19, F54E4.3, nrx-1, kcc-2, R04E5.8, pry-1, F33G12.6, zfp-1, mig-38, mig-39, ZK287.1, lgc-39,
unc-83, magi-1, tax-6, K09F5.6, exc-7, Y39G10AR.11, bug-1, cdh-1, jac-1, F28C1.3, sad-1, nlr-1, F10G8.8, F25F8.1, cpna-5, F07C6.4, F43B10.1, egl-10, Y64G10A.7, shn-1, apa-2, hif-1, C29H12.6, par-1, ephx-1,
daf-19, grk-1, acy-3, miz-1, W06H8.6, syd-1, inx-1, syx-2, C34F6.10, rig-1, unc-1, T28D6.4, alg-1, lin-17, ddr-2, spc-1, K05F1.6, smp-1, plc-1, mrp-1, apl-1, C02B10.3, spv-1, frm-7, deb-1,
rbc-1, clc-8, T14B1.1, H11E01.3, gpb-1, sma-9, hlb-1, ftt-2, rpm-1, zoo-1, dnbp-1, sup-37, cfi-1, hda-4, F28E10.1, lin-14, soc-2, tub-2, mig-10, hlh-30, F32B5.7, rgl-1, unc-64, toca-1, ddr-1,
dyn-1, nhr-3, lrch-1, gogo-1, unc-36, ttx-1, twk-2, slo-1, sek-1, daf-5, dgk-1, C24A8.6, F42C5.9, nep-21, egl-19, chts-1, unc-14, rrc-1, F54C8.6, gid-2, madd-2, pitp-1, max-1, snf-1, sup-12

Set: recycling endosome (GO:0055037)
